Disease: Femoral Hernia
Species: Homo sapiens
Database: Rat Genome Database disease ontology annotations
Description: A groin hernia occurring inferior to the inguinal ligament and medial to the FEMORAL VEIN and FEMORAL ARTERY. The femoral hernia sac has a small neck but may enlarge considerably when it enters the subcutaneous tissue of the thigh. It is caused by defects in the ABDOMINAL WALL.
Identifier: DOID:9004455
Synonyms: Femoral Hernias
Parent terms: is a Abdominal Hernia
Evidence codes: IAGP association of genotype and phenotype

Genes annotated directly (1):
- EFEMP1 (EGF-like fibulin extracellular matrix protein 1): IAGP from ClinVar PMID:28492532
